Organism: Candida parapsilosis CDC317
Source: Gene Ontology annotations
Aspect: molecular function
Evidence codes: IEA electronic annotation

Genes annotated directly (1):
- PTH1 (putative phosphatidate cytidylyltransferase): enables, IEA

GO term: cardiolipin binding
Binding to cardiolipin.
Identifier: GO:1901612
Parent terms: is a phosphatidylglycerol binding
